Organism: Homo sapiens
Source: ChEA3 tissue library, all tissues
Content: genes co-expressed with the factor in samples of this tissue

Co-expressed genes (300):
TP53I13, PPOX, RENBP, PRRT4, AQP7P1, RERGL, GIGYF1, CNTROB, RP11-2J18.1, ELOCP19, AGGF1P8, NCOR1, CHIC2, RNF139, PCTP, LMAN2L, CCDC12, RP11-393I2.2, GGT2P, ZBED8, ATP6V0B, FCF1P7, STAG3L3, AZU1, AACSP1,
AKR1C7P, RP13-1056D16.2, RP1-101G11.2, MTERF4, AFTPH, TMPRSS11GP, KATNIP, ZNF141, DCAF13P3, NPSR1, SUZ12P1, LINC02898, OGG1, PRAMEF1, ANKRD54, BRPF1, GJD4, DCAF13P1, ARMH4, RP1-27O5.3, ZIK1, DDX50P1, BSND, CTB-54O9.9, HFE,
FAM163A, AF111168.1, RP11-77K12.7, TMPRSS11CP, KAT5, PRTN3, P2RX5-TAX1BP3, KDM5B, OLA1P3, DNPH1, FCAR, CIMIP5, FAM110B, ZNF233, ABCC13, FTLP6, MROH2B, FHIP1B, FANCG, LINC00265-2P, ZDHHC15, RP11-507M3.1, MYEF2, RNLS, PNPLA5,
GPHRB, RP11-646I6.3, GPATCH11, AC008850.3, ZNF18, CTSG, ZBTB17, TRIQK, ICA1L, WRN, TRIM27, CLHC1, PCDHGA8, RBM6, ZNF254, RPL32P26, NKTR, MAGI1, SLC22A6, AC118758.1, NUGGC, MAGI2, MPO, GGTLC3, PNLIPP1,
ASZ1, ALKAL1, MSANTD4, AC008072.1, CYP27C1, CTF1, RP11-77H9.1, OTUD6A, CHRNA7, AMY2B, UBE2Q2P16, KRTAP3-1, APOOP5, RP3-415N12.1, MTR, SAFB2, TMEM236, SEPTIN14P2, RPS7P3, TRIM73, ANKRD10, LARP1B, QTRT1, GPR119, RSPH3,
RNASEH2C, CH17-5A7.1, TAF1L, BRD10, DMAC2L, CCSER1, BCRP2, FAM177A1, ZWILCH, HRH4, RAD51C, GTF3C2, ACVR2B, CREB5, PIGP, MISO1, RPL35P2, TSSC4, CFAP97D1, LRCH2, TMEM105, RP11-995C19.2, RP11-460G11.2, COX6B1, LRRC36,
HOMER3, ZNF778, RP11-798G7.4, CCDC60, GPBP1, CLCN2, NUP160, PRDM12, RP11-483G21.3, ZNF99, TSPYL3, ARID2, ADAMTS7P4, ARMCX4, UBE2J2, RPL21P135, RP11-315D13.1, ABHD18, ZCWPW2, CCDC88A, MDS2, SLC36A4, RNFT2, LDHAL6B, SLC7A14,
RHOT1P1, PDE6A, ZNF341, GDF5-AS1, CPLX4, PSMD10, NOL4L, MYL6P1, RP11-894J14.5, RBM48, HMGB1P13, PINLYP, FAM228B, SON, CCNK, ADGRA3, MLLT10P1, SLC30A8, CTC-281F24.3, ZNF519, GTF2IRD2, FRG1HP, KCTD18, SLC29A4, CRLF3,
METTL6, RP11-2I17.1, VN1R1, AC005281.1, ULK4, CIROZ, TERB2, OPRD1, BTBD10P1, RP11-687F6.4, RP11-506H20.2, PNPLA8, SACK1F, RP11-226E21.4, NPAP1, ANKRD36, GPHRA, HMGCLL1, RIC3, ARMC9, CCDC169, RALGAPA1P1, NPHS1, PLIN5, FBXO27,
PEMT, RGS9, LRRC37A17P, ZNF626, PRKN, UBE3A, FSHR, NIPA1, DOCK8-AS1, ZNF91, RP11-169L17.3, RPL21P122, RP11-307A17.2, PAXIP1, C2orf81, ZBTB8A, AC016727.3, RP11-690G19.4, GPR82, CRPPA, KALRN, STAM, F2RL3, RP11-44F14.1, MRPS17P1,
SNX31, NR1I3, CAMK1, SIRAL1, TIMM23B, PRSS27, KRT8P33, POU5F2, MAP3K15, SLC25A53, HSFY1, USHBP1, ZNF773, ZCCHC10, CCDC174, C2orf68, MYT1L, FAM227A, PTCD1, LRTOMT, GLIPR1L2, GPC2, EXOSC6, RP4-635E18.9, PNISR,
SKIDA1, BMS1P17, TRIM46, SWAP70, CPE, STAG3L2, RSRC1, SOX4, ZNF680, GS1-184P14.2, ZSCAN2, YWHAQP5, PABPC1P1, DHFR2, CCDC158, AC074019.2, TMC7, NDUFS1, EFCAB3, RAD51D, S100PBP, C3orf49, CLGN, ZNF804A, TNRC6B

Transcription factor: ZNF135 (zinc finger protein 135)
